Merluccius capensis: curated Gene Ontology annotations
Source: UniProt-GOA
Evidence codes: ISS sequence or structural similarity

kinase activity (molecular function, GO:0016301)
- nme2 (Nucleoside diphosphate kinase B): enables, ISS (has input L-threonine residue; has output O-phosphonato-L-threonine(2-) residue; has input L-serine residue; has output O-phospho-L-serine(2-) residue)

nucleoside diphosphate kinase activity (molecular function, GO:0004550)
- nme2: enables, ISS; enables, ISS (has input dTDP(3-); has output dTTP(4-))

protein histidine kinase activity (molecular function, GO:0004673)
- nme2: enables, ISS

nucleoside triphosphate biosynthetic process (biological process, GO:0009142)
- nme2: involved in, ISS

cytoplasm (cellular component, GO:0005737)
- nme2: located in, ISS

nucleus (cellular component, GO:0005634)
- nme2: located in, ISS
